# filopodium tip

Organism: Homo sapiens
Source: Gene Ontology annotations
Aspect: cellular component
Evidence codes: IBA biological aspect of ancestor; IDA direct assay; IEA electronic annotation; ISS sequence or structural similarity

The end of a filopodium distal to the body of the cell.

Genes annotated directly (12):
- ABI2 (abl interactor 2): located in, IDA PMID:11516653; IEA
- FMR1 (fragile X messenger ribonucleoprotein 1): located in, ISS; IEA
- MORN4 (MORN repeat containing 4): located in, IDA PMID:25822849; IEA
- MYO3A (myosin IIIA): is active in, IBA | located in, IDA PMID:25822849; IEA
- MYO10 (myosin X): located in, ISS; IEA
- ABITRAM (actin binding transcription modulator): is active in, IBA | located in, ISS; IEA
- CIB1 (calcium and integrin binding 1): located in, IDA PMID:20951827; IEA
- MYO5A (myosin VA): located in, IDA PMID:24006491
- ABI1 (abl interactor 1): located in, IDA PMID:11516653; IEA
- VIL1 (villin 1): located in, ISS; IEA
- NLGN1 (neuroligin 1): located in, ISS
- MYO3B (myosin IIIB): is active in, IBA | located in, IEA

Genes annotated directly: located in, IEA (6):
TTYH1, OSBPL3, EPHB1, UBE2K, FZD3, AP2A1

Identifier: GO:0032433
Parent terms: is a cellular anatomical structure; part of filopodium
